Organism: Rattus norvegicus
Source: Rat Genome Database Pathway Ontology annotations
Evidence codes: ISO sequence orthology; TAS traceable author statement

Genes annotated directly (4):
- Agt (angiotensinogen): ISO from SMPDB
- Ren (renin): ISO from SMPDB
- Agtr1a (angiotensin II receptor, type 1a): TAS PMID:23487168; ISO from SMPDB
- Ace (angiotensin I converting enzyme): ISO from SMPDB

Pathway: losartan pharmacodynamics pathway
The pathway of losartan-target interaction and of the biochemical or physiological responses to drug. Losartan is an angiotensin II receptor type 1 antagonist used in the treatment of hypertension and heart failure. Genetic variations can cause differences in the response of the organism to the drug.
Identifier: PW:0001464
Parent terms: is a losartan drug pathway
